Organism: Homo sapiens
Source: Harmonizome dataset GeneRIF Biological Term Annotations
Set type: biological term
Association: gene-biological term associations from literature-supported statements describing functions of genes
Measurement: association by literature curation

Genes (13):
- SOST (sclerostin)
- BMPR1B (bone morphogenetic protein receptor type 1B)
- SP7 (Sp7 transcription factor)
- GJA1 (gap junction protein alpha 1)
- TERT (telomerase reverse transcriptase)
- RUNX2 (RUNX family transcription factor 2)
- ZBTB16 (zinc finger and BTB domain containing 16)
- CBFB (core-binding factor subunit beta)
- IBSP (integrin binding sialoprotein)
- BGLAP (bone gamma-carboxyglutamate protein)
- SPP1 (secreted phosphoprotein 1)
- PTHLH (parathyroid hormone like hormone)
- BMP2 (bone morphogenetic protein 2)

Gene list: cbfa1
